Organism: Mus musculus
Source: miEAA, NPInter mature

microRNAs (8):
mmu-miR-210-3p, mmu-miR-30a-5p, mmu-miR-30b-5p, mmu-miR-30c-5p, mmu-miR-30d-5p, mmu-miR-5129-3p, mmu-miR-99a-5p, mmu-miR-99b-5p

microRNA set: NONMMUG018874
